# response to insulin

Organism: Mus musculus
Source: Gene Ontology annotations
Aspect: biological process
Evidence codes: IBA biological aspect of ancestor; IDA direct assay; IEA electronic annotation; IGI genetic interaction; IMP mutant phenotype; ISO sequence orthology; ISS sequence or structural similarity

Any process that results in a change in state or activity of a cell or an organism (in terms of movement, secretion, enzyme production, gene expression, etc.) as a result of an insulin stimulus. Insulin is a polypeptide hormone produced by the islets of Langerhans of the pancreas in mammals, and by the homologous organs of other organisms.

Genes annotated directly (58):
- Abcc2 (ATP-binding cassette, sub-family C member 2): acts upstream of or within, IDA (occurs in plasma membrane) PMID:32753644
- Acvr1c (activin A receptor, type IC): acts upstream of or within, IMP PMID:18480259
- Ahdc1 (AT hook, DNA binding motif, containing 1): acts upstream of or within, IMP PMID:37819197
- Apol6 (apolipoprotein L 6): acts upstream of or within, IDA PMID:38167864
- Arv1 (ARV1 homolog, fatty acid homeostasis modulator): acts upstream of or within, IMP PMID:29491146
- Ccdc92 (coiled-coil domain containing 92): acts upstream of or within, IMP PMID:36594018
- Cd101 (CD101 antigen): acts upstream of or within, IMP PMID:31199784
- Cd2ap (CD2-associated protein): acts upstream of or within, IMP PMID:26546360
- Cela2a (chymotrypsin-like elastase family, member 2A): involved in, ISS
- Cited1 (Cbp/p300-interacting transactivator with Glu/Asp-rich carboxy-terminal domain 1): involved in, IDA PMID:9811838
- Cp (ceruloplasmin): acts upstream of or within, IMP PMID:36261001
- Cry1 (cryptochrome circadian regulator 1): involved in, IGI with Cry2 PMID:23531614
- Cry2 (cryptochrome circadian regulator 2): involved in, IGI with Cry1 PMID:23531614
- Egr1 (early growth response 1): involved in, IDA PMID:12689920; IEA
- Eif6 (eukaryotic translation initiation factor 6): involved in, IMP PMID:26383020
- Enpp1 (ectonucleotide pyrophosphatase/phosphodiesterase 1): involved in, IMP (part of response to dietary excess) PMID:25368121
- Epm2aip1 (EPM2A interacting protein 1): acts upstream of or within, IMP (occurs in liver) PMID:24142699
- Errfi1 (ERBB receptor feedback inhibitor 1): acts upstream of or within, IMP PMID:28053990
- Foxo1 (forkhead box O1): acts upstream of or within, IGI with Hmga1 PMID:29867121 | involved in, IEA
- Ghrhr (growth hormone releasing hormone receptor): involved in, IEA; ISO
- Gm11967 (predicted gene 11967): acts upstream of or within, IDA PMID:35663017
- Gpr82 (G protein-coupled receptor 82): acts upstream of or within, IMP PMID:22216272
- Hadha (hydroxyacyl-CoA dehydrogenase trifunctional multienzyme complex subunit alpha): acts upstream of or within, IMP PMID:15887119
- Hmga1 (high mobility group AT-hook 1): acts upstream of or within, IMP PMID:15924147; IDA PMID:22355763; IGI with Foxo1 PMID:29867121
- Igfbp1 (insulin-like growth factor binding protein 1): acts upstream of or within, IDA PMID:29867121
- Inpp5k (inositol polyphosphate 5-phosphatase K): acts upstream of or within, IMP PMID:18573875 | involved in, IEA
- Inppl1 (inositol polyphosphate phosphatase-like 1): acts upstream of or within, IMP PMID:11343120
- Irf3 (interferon regulatory factor 3): acts upstream of or within, IMP (occurs in adipocyte) PMID:34957483
- Jmjd8 (jumonji domain containing 8): acts upstream of or within, IMP (occurs in adipocyte) PMID:34957483
- Kbtbd2 (kelch repeat and BTB (POZ) domain containing 2): acts upstream of or within positive effect, IMP PMID:27708159
- Kcnj8 (potassium inwardly-rectifying channel, subfamily J, member 8): acts upstream of or within, IMP PMID:28928055
- Kcnq1 (potassium voltage-gated channel, subfamily Q, member 1): involved in, IMP (part of glucose metabolic process; part of potassium ion import across plasma membrane) PMID:19369585
- Klf15 (Kruppel-like transcription factor 15): acts upstream of or within, IDA PMID:12097321
- Lep (leptin): acts upstream of or within, IMP PMID:16141392 | involved in, IBA
- Mapk14 (mitogen-activated protein kinase 14): involved in, IMP PMID:19948881
- Mc4r (melanocortin 4 receptor): acts upstream of or within, IMP PMID:16141392
- Meak7 (MTOR associated protein, eak-7 homolog): involved in, ISS; IEA; ISO
- Mir423 (microRNA 423): acts upstream of or within, IDA PMID:28411267; IMP PMID:28411267
- Mtor (mechanistic target of rapamycin kinase): acts upstream of or within, IDA PMID:15467718
- Ogt (O-linked N-acetylglucosamine (GlcNAc) transferase (UDP-N-acetylglucosamine:polypeptide-N-acetylglucosaminyl transferase)): involved in, IEA; ISO
- Pck1 (phosphoenolpyruvate carboxykinase 1, cytosolic): involved in, IEA; ISO
- Prlh (prolactin releasing hormone): acts upstream of or within, IMP PMID:19033670
- Rbp4 (retinol binding protein 4, plasma): acts upstream of or within, IMP PMID:16034410
- Retn (resistin): involved in, IBA; ISO
- Scap (SREBF chaperone): acts upstream of or within, IMP PMID:16054043
- Scly (selenocysteine lyase): acts upstream of or within, IMP (occurs in liver) PMID:22890841
- Sesn2 (sestrin 2): acts upstream of or within, IGI with Lep PMID:22958918; IGI with Sesn3 PMID:22958918; IMP PMID:22958918
- Sesn3 (sestrin 3): acts upstream of or within, IGI with Sesn2 PMID:22958918 | involved in, IMP PMID:25377878
- Sirt1 (sirtuin 1): involved in, IDA PMID:17901049
- Slc27a1 (solute carrier family 27 (fatty acid transporter), member 1): acts upstream of or within, IMP PMID:14991074
- Slc2a1 (solute carrier family 2 (facilitated glucose transporter), member 1): involved in, IBA; IEA
- Sort1 (sortilin 1): involved in, IMP PMID:15992544; IEA; ISO
- Stxbp3 (syntaxin binding protein 3): acts upstream of or within, IDA PMID:12297296; IMP PMID:12297296; IMP PMID:15690082
- Trpv4 (transient receptor potential cation channel, subfamily V, member 4): involved in, IMP PMID:23021218
- Vgf (VGF nerve growth factor inducible): acts upstream of or within, IMP PMID:16141392
- Vps13c (vacuolar protein sorting 13C): acts upstream of or within, IMP PMID:27329800
- Zbed3 (zinc finger, BED type containing 3): involved in, ISS; IEA; ISO
- Zbtb7b (zinc finger and BTB domain containing 7B): involved in, IMP PMID:29420538

Genes annotated directly: involved in, IEA (23):
Srsf6, G6pc1, Alpl, Hadh, Agrp, Nppa, Uprt, Cyp51, Otc, Hmgcs2, Pln, Il10, Hsd11b2, Cartpt, Tnfrsf11a, Col1a1, Fos, Galp, Ucp3, Insig2, Jun, Cat, Fabp3

Genes annotated directly: involved in, ISO (11):
- Ache (acetylcholinesterase)
- Akt2 (Akt serine/threonine kinase 2)
- Cyp27b1 (cytochrome P450, family 27, subfamily b, polypeptide 1)
- Egr2 (early growth response 2)
- Ggh (gamma-glutamyl hydrolase)
- Grb10 (growth factor receptor bound protein 10)
- Irs1 (insulin receptor substrate 1)
- Khk (ketohexokinase)
- Pik3r1 (phosphoinositide-3-kinase regulatory subunit 1)
- Rps6 (ribosomal protein S6)
- Tsc1 (TSC complex subunit 1)

Genes annotated directly: involved in, ISO; IEA (6):
Cad, Ppara, Aanat, Oprk1, Srsf5, Rps6kb1

Further genes annotated to more specific terms (157):
Ins1, Igf1, Slc2a8, Eif4ebp2, Gpld1, Sos1, Fbp1, Raf1, Mup1, Ywhag, Rarres2, Socs7, Tbc1d4, Blvra, Mapkap1, Cpeb1, Cul3, Appl1, Uchl3, Alas1, Sorbs1, Rab8a, Mtcl2, Otop1, Inhbb,
Ccl2, Cdk2, Kat2b, Blvrb, Rbx1, Syap1, Pdk2, Ceacam1, Rab10, Cflar, Srebf1, Trarg1, Fer, Srsf3, Ghsr, Ins2, Mapk3, Insrr, Grb2, Slc39a14, Fbxw8, Cav2, Mup11, Hras, Rpe65,
Pou4f2, Prkcz, Phip, Igf2, Eef2k, Lpin1, Csrp3, Mup2, Shc1, Sh2b2, Gsk3b, Gck, Ca3, Apc, Grb14, Ptpn1, Ptpra, Sos2, Prkdc, Got1, Tsc2, Dnai1, Gclc, Gh, Ptpn2,
Slc27a4, Pdk4, Bcar1, Map2k1, Dennd4c, Irs2, Eprs1, Smarcc1, Col6a1, Bglap2, C2cd5, Ndel1, Pdpk1, Tat, Eif4ebp1, Insig1, Pparg, Cpeb2, Gsk3a, Bcar3, Igf1r, Sgk1, Pcsk9, Akt3, Prkci,
Foxo4, Pck2, Slc2a4, Stxbp4, Slc25a33, Zfp106, Lpin3, Foxe1, Zdhhc7, Rab13, Pten, Akt1, Irs3, Cyfip1, Vamp2, Sik2, Slc9a1, Pkm, Wdtc1, Sgcb, Cbs, Capn10, Xbp1, Myo5a, Foxc2,
Ceacam2, Adipoq, Cul7, Bglap, Hdac9, Pde3b, Trib3, Usf1, Irs4, Sp1, Ucp2, Mup3, Pik3ca, Gstp1, Mup5, Obp2a, Zfp36l1, Rhoq, Insr, Star, Pak1, Plcb1, Rab31, Pklr, Mup4,
Parp1, Rb1, Lpin2, Pik3r2, Pik3r3, Mapk1, Gpam

Identifier: GO:0032868
Synonyms: response to insulin stimulus
Parent terms: is a response to peptide hormone
Child terms with annotated genes: cellular response to insulin stimulus (178)
